Relations of Homo sapiens C5AR1 in curated interaction databases, through Pathway Commons

C5AR1 interacts with ABHD17B (BioGRID) [PMID 33961781]; ACP2 (BioGRID) [PMID 33961781]; ADGRE5 (BioGRID) [PMID 33961781]; ADGRG1 (BioGRID) [PMID 33961781]; ALG10 (BioGRID) [PMID 33961781]; ALG3 (BioGRID) [PMID 33961781]; ANKRD13D (BioGRID) [PMID 33961781]; APOB (BioGRID) [PMID 33961781]; ARL10 (BioGRID) [PMID 33961781]; ARL6IP5 (BioGRID) [PMID 33961781]; ARRB1 (BioGRID/HPRD) [PMID 12464600]; ARRB2 (BioGRID/HPRD) [PMID 12464600]; ATM (BioGRID) [PMID 33961781]; ATP12A (BioGRID) [PMID 33961781]; ATP13A3 (BioGRID) [PMID 33961781]; ATP1A3 (BioGRID) [PMID 33961781]; ATP2A3 (BioGRID) [PMID 33961781]; ATP2B2 (BioGRID) [PMID 33961781]; ATP2B3 (BioGRID) [PMID 33961781]; ATP2B4 (BioGRID) [PMID 33961781]; ATP7B (BioGRID) [PMID 33961781]; B4GALT7 (BioGRID) [PMID 33961781]; BET1 (BioGRID) [PMID 33961781]; BRI3BP (BioGRID) [PMID 33961781]; BTAF1 (BioGRID) [PMID 33961781].
C5AR1 interacts with C5 (BIND/BioGRID/HPRD) [PMID 9553099, 15768031]; C5AR2 (HPRD) [PMID 11773063]; C6orf47 (BioGRID) [PMID 33961781]; CAND2 (BioGRID) [PMID 33961781]; CANT1 (BioGRID) [PMID 33961781]; CAV2 (BioGRID) [PMID 33961781]; CDS1 (BioGRID) [PMID 33961781]; CERS2 (BioGRID) [PMID 33961781]; CERS4 (BioGRID) [PMID 33961781]; CHPT1 (BioGRID) [PMID 33961781]; CIP2A (BioGRID) [PMID 33961781]; CLN3 (BioGRID) [PMID 33961781]; CMTM4 (BioGRID) [PMID 33961781]; DNAAF5 (BioGRID) [PMID 33961781]; DPH6 (BioGRID) [PMID 33961781]; DYM (BioGRID) [PMID 33961781]; ECSIT (BioGRID) [PMID 33961781]; ELOVL2 (BioGRID) [PMID 33961781]; ENDOD1 (BioGRID) [PMID 33961781]; EVI5L (BioGRID) [PMID 33961781]; FAM241B (BioGRID) [PMID 33961781]; FANCD2 (BioGRID) [PMID 33961781]; FDFT1 (BioGRID) [PMID 33961781]; FIRRM (BioGRID) [PMID 33961781]; FITM2 (BioGRID) [PMID 33961781].
C5AR1 interacts with FUT8 (BioGRID) [PMID 33961781]; GNAI2 (IntAct/BioGRID/HPRD) [PMID 7962171, 25241761]; GNAI3 (BioGRID) [PMID 7962171]; GNPTAB (BioGRID) [PMID 33961781]; GNPTG (BioGRID) [PMID 33961781]; GOLGA5 (BioGRID) [PMID 33961781]; GOLPH3 (BioGRID) [PMID 33961781]; GOLPH3L (BioGRID) [PMID 33961781]; GPR50 (BioGRID) [PMID 33961781]; GPR89A (BioGRID) [PMID 33961781]; GPR89B (BioGRID) [PMID 33961781]; GPRC5C (BioGRID) [PMID 33961781]; HEATR3 (BioGRID) [PMID 33961781]; IPO13 (BioGRID) [PMID 33961781]; ITPR2 (BioGRID) [PMID 33961781]; KDSR (BioGRID) [PMID 33961781]; KIAA2013 (BioGRID) [PMID 33961781]; LMBR1 (BioGRID) [PMID 33961781]; LMBRD2 (BioGRID) [PMID 33961781]; MBOAT7 (BioGRID) [PMID 33961781]; MFSD8 (BioGRID) [PMID 33961781]; MT-CO1 (BioGRID) [PMID 33961781]; NDUFAF1 (BioGRID) [PMID 33961781]; NELFE (BioGRID) [PMID 33961781]; NPC1 (BioGRID) [PMID 33961781].
C5AR1 interacts with OMA1 (BioGRID) [PMID 33961781]; PAQR3 (BioGRID) [PMID 33961781]; PARL (BioGRID) [PMID 33961781]; PDS5A (BioGRID) [PMID 33961781]; PIGM (BioGRID) [PMID 33961781]; PIGO (BioGRID) [PMID 33961781]; PKD2 (BioGRID) [PMID 33961781]; PTDSS1 (BioGRID) [PMID 33961781]; PTPN1 (BioGRID) [PMID 33961781]; RABIF (BioGRID) [PMID 33961781]; RABL3 (BioGRID) [PMID 33961781]; RADIL (BioGRID) [PMID 33961781]; REEP4 (BioGRID) [PMID 33961781]; RER1 (BioGRID) [PMID 33961781]; RETREG3 (BioGRID) [PMID 33961781]; RFT1 (BioGRID) [PMID 33961781]; RINT1 (BioGRID) [PMID 33961781]; RMND1 (BioGRID) [PMID 33961781]; RNF185 (BioGRID) [PMID 33961781]; RNF213 (BioGRID) [PMID 33961781]; RPS19 (HPRD) [PMID 11733378]; RRAGC (BioGRID) [PMID 33961781]; SAAL1 (BioGRID) [PMID 33961781]; SC5D (BioGRID) [PMID 33961781]; SCAMP2 (BioGRID) [PMID 33961781].
C5AR1 interacts with SCAMP3 (BioGRID) [PMID 33961781]; SERINC1 (BioGRID) [PMID 33961781]; SETX (BioGRID) [PMID 33961781]; SIGMAR1 (BioGRID) [PMID 33961781]; SLC10A7 (BioGRID) [PMID 33961781]; SLC12A8 (BioGRID) [PMID 33961781]; SLC19A2 (BioGRID) [PMID 33961781]; SLC25A46 (BioGRID) [PMID 33961781]; SLC30A5 (BioGRID) [PMID 33961781]; SLC30A6 (BioGRID) [PMID 33961781]; SLC35F1 (BioGRID) [PMID 33961781]; SLC35F2 (BioGRID) [PMID 33961781]; SLC35F5 (BioGRID) [PMID 33961781]; SLC35G2 (BioGRID) [PMID 33961781]; SLC38A9 (BioGRID) [PMID 33961781]; SLC39A1 (BioGRID) [PMID 33961781]; SLC39A10 (BioGRID) [PMID 33961781]; SLC39A4 (BioGRID) [PMID 33961781]; SLC5A3 (BioGRID) [PMID 33961781]; SLC6A8 (BioGRID) [PMID 33961781]; SLC7A2 (BioGRID) [PMID 33961781]; SLC7A3 (BioGRID) [PMID 33961781]; SLC7A6 (BioGRID) [PMID 33961781]; SPPL3 (BioGRID) [PMID 33961781]; STAG1 (BioGRID) [PMID 33961781].
C5AR1 interacts with STAG2 (BioGRID) [PMID 33961781]; SYNGR2 (BioGRID) [PMID 33961781]; TBC1D15 (BioGRID) [PMID 33961781]; TCAF2 (BioGRID) [PMID 33961781]; THADA (BioGRID) [PMID 33961781]; TM9SF1 (BioGRID) [PMID 33961781]; TMEM161A (BioGRID) [PMID 33961781]; TMEM161B (BioGRID) [PMID 33961781]; TMEM164 (BioGRID) [PMID 33961781]; TMEM245 (BioGRID) [PMID 33961781]; TMEM259 (BioGRID) [PMID 33961781]; TMEM63B (BioGRID) [PMID 33961781]; TNPO3 (BioGRID) [PMID 33961781]; TPCN1 (BioGRID) [PMID 33961781]; TSPAN3 (BioGRID) [PMID 33961781]; TTC39A (BioGRID) [PMID 33961781]; TTYH2 (BioGRID) [PMID 33961781]; TUBGCP2 (BioGRID) [PMID 33961781]; TVP23C (BioGRID) [PMID 33961781]; UNC93B1 (BioGRID) [PMID 33961781]; VKORC1L1 (BioGRID) [PMID 33961781]; VPS8 (BioGRID) [PMID 33961781]; WAS (BioGRID/HPRD) [PMID 12600272]; WFS1 (BioGRID) [PMID 33961781]; XKR8 (BioGRID) [PMID 33961781].
C5AR1 interacts with XPO4 (BioGRID) [PMID 33961781]; XPO6 (BioGRID) [PMID 33961781]; YIPF3 (BioGRID) [PMID 33961781].